# negative regulation of actin filament severing

Organism: Sus scrofa
Source: Gene Ontology annotations
Aspect: biological process
Evidence codes: IEA electronic annotation

Any process that stops, prevents or reduces the frequency, rate or extent of actin filament severing.

Genes annotated directly (1):
- MYH9 (myosin heavy chain 9): involved in, IEA

Identifier: GO:1903919
Synonyms: down regulation of actin filament severing; down regulation of F-actin severing; down-regulation of actin filament severing; down-regulation of F-actin severing; downregulation of actin filament severing; downregulation of F-actin severing
Parent terms: is a negative regulation of cellular process; is a regulation of actin filament severing
Regulates: negatively regulates actin filament severing
